microtubule organizing center
Nakaseomyces glabratus CBS 138, Gene Ontology annotations

An intracellular structure that can catalyze gamma-tubulin-dependent microtubule nucleation and that can anchor microtubules by interacting with their minus ends, plus ends or sides.

Identifier: GO:0005815
Synonyms: microtubule organising centre; MTOC
Parent terms: is a cellular anatomical structure; part of microtubule cytoskeleton
Child terms with annotated genes: equatorial microtubule organizing center (3); gamma-tubulin complex (3); spindle pole body (29); interphase microtubule organizing center (2)
Aspect: cellular component
Evidence codes: IEA electronic annotation

Genes annotated directly (2):
- CAGL0L04136g: located in, IEA
- CAGL0I02464g: located in, IEA

Further genes annotated to more specific terms (27):
- CAGL0D04620g
- CAGL0F01397g
- CAGL0F02123g
- CAGL0F03091g
- CAGL0F06391g
- CAGL0G02805g
- CAGL0G03047g
- CAGL0G07359g
- CAGL0H00891g
- CAGL0H01639g
- CAGL0H03553g
- CAGL0H07535g
- CAGL0H09438g
- CAGL0I04422g
- CAGL0I08899g
- CAGL0J01089g
- CAGL0J06798g
- CAGL0J08228g
- CAGL0J08888g
- CAGL0J11638g
- CAGL0K05731g
- CAGL0K06325g
- CAGL0K08954g
- CAGL0L09020g
- CAGL0M07898g
- CKA2 (casein kinase 2 catalytic subunit CKA2)
- TEM1 (Ras family GTPase TEM1)
